P04373 5HT1 type receptor mediated signaling pathway
Homo sapiens, miEAA, miRWalk Pathways mature

microRNAs (53):
- hsa-let-7b-5p
- hsa-let-7e-5p
- hsa-miR-1-3p
- hsa-miR-100-5p
- hsa-miR-101-3p
- hsa-miR-103a-3p
- hsa-miR-106a-5p
- hsa-miR-124-3p
- hsa-miR-1260b
- hsa-miR-128-3p
- hsa-miR-130b-3p
- hsa-miR-148a-3p
- hsa-miR-148b-3p
- hsa-miR-155-5p
- hsa-miR-16-5p
- hsa-miR-17-5p
- hsa-miR-181a-5p
- hsa-miR-186-5p
- hsa-miR-196b-5p
- hsa-miR-197-3p
- hsa-miR-19b-3p
- hsa-miR-21-5p
- hsa-miR-22-3p
- hsa-miR-23a-3p
- hsa-miR-26b-5p
- hsa-miR-27a-3p
- hsa-miR-27b-3p
- hsa-miR-29c-3p
- hsa-miR-30a-5p
- hsa-miR-30d-5p
- hsa-miR-30e-5p
- hsa-miR-324-5p
- hsa-miR-331-3p
- hsa-miR-335-5p
- hsa-miR-34a-5p
- hsa-miR-365a-3p
- hsa-miR-375-3p
- hsa-miR-423-5p
- hsa-miR-425-5p
- hsa-miR-484
- hsa-miR-505-3p
- hsa-miR-589-3p
- hsa-miR-590-3p
- hsa-miR-7-5p
- hsa-miR-744-5p
- hsa-miR-769-3p
- hsa-miR-877-3p
- hsa-miR-92a-3p
- hsa-miR-92b-3p
- hsa-miR-93-5p
- hsa-miR-935
- hsa-miR-96-5p
- hsa-miR-98-5p
